Organism: Homo sapiens
Source: Rat Genome Database Pathway Ontology annotations
Evidence codes: TAS traceable author statement

Genes annotated directly (22):
- SMARCE1: TAS PMID:21358755; TAS PMID:23355908
- DPF2 (double PHD fingers 2): TAS PMID:21358755; TAS PMID:23355908
- ARID1A (AT-rich interaction domain 1A): TAS PMID:21358755; TAS PMID:23355908
- ACTL6A (actin like 6A): TAS PMID:21358755; TAS PMID:23355908
- SMARCC2: TAS PMID:21358755; TAS PMID:23355908
- SMARCA2: TAS PMID:21358755; TAS PMID:23355908
- BRD9 (bromodomain containing 9): TAS PMID:21358755
- PHF10 (PHD finger protein 10): TAS PMID:21358755; TAS PMID:23355908
- BRD7 (bromodomain containing 7): TAS PMID:21358755; TAS PMID:23355908
- SMARCB1: TAS PMID:21358755; TAS PMID:23355908
- ACTB (actin beta): TAS PMID:21358755
- DPF1 (double PHD fingers 1): TAS PMID:21358755; TAS PMID:23355908
- SMARCA4: TAS PMID:21358755; TAS PMID:23355908
- SMARCC1: TAS PMID:21358755; TAS PMID:23355908
- SMARCD1: TAS PMID:21358755; TAS PMID:23355908
- PBRM1 (polybromo 1): TAS PMID:21358755; TAS PMID:23355908
- ARID2 (AT-rich interaction domain 2): TAS PMID:21358755; TAS PMID:23355908
- SMARCD2: TAS PMID:21358755; TAS PMID:23355908
- ARID1B (AT-rich interaction domain 1B): TAS PMID:21358755; TAS PMID:23355908
- DPF3 (double PHD fingers 3): TAS PMID:21358755; TAS PMID:23355908
- ACTL6B (actin like 6B): TAS PMID:21358755; TAS PMID:23355908
- SMARCD3: TAS PMID:21358755; TAS PMID:23355908

Pathway: SWI/SNF family mediated chromatin remodeling pathway
The SWI/SNF (switching defective/sucrose nonfermenting) family of remodelers has initially been purified from Saccharomyces cerevisiae. In  mammals, two complexes are comprised of one of two mutually exclusive catalytic ATPase subunits along with a set of conserved core subunits and variant subunits. The SWI/SNF is involved in nucleosome sliding and ejection. Deregulation of pathway is associated with several human cancers.
Identifier: PW:0001406
Parent terms: is a chromatin remodeling pathway
Child terms with annotated genes: altered SWI/SNF family mediated chromatin remodeling pathway (5)
